Unable to walk
Homo sapiens, Enrichr library DisGeNET

Set type: genes associated with a disease
Resource: https://www.disgenet.org

Genes (40):
ADSL, ARL6IP1, ATAD3A, ATP8A2, BBS12, CASK, CDKL5, CHRND, DNAJC6, DNM1, EIF2S3, FGF12, GNB1, IGHMBP2, KCNQ2, LAMA2, MBOAT7, MDH2, MEF2C, MFF, MFSD2A, MYOT, OTUD6B, PGAP3, PIEZO2,
POMT1, PYCR2, SLC12A5, SLC16A2, SLC17A5, SLC19A3, SLC1A4, SLC2A1, SLC39A8, SLC6A17, SNX14, STRADA, SYNJ1, TFG, TRAPPC11
